Organism: Xenopus tropicalis
Source: Alliance of Genome Resources disease annotations
Evidence codes: IEA electronic annotation

Associated genes (1):
- casr (calcium-sensing receptor): implicated via orthology, IEA based on CASR (Hsa); IEA based on CASR (Hsa), Casr (Mmu)

Disease: familial hypocalciuric hypercalcemia 1
A familial hypocalciuric hypercalcemia that has material basis in heterozygous loss-of-function mutations in the CASR gene on chromosome 3q21.
Identifier: DOID:0060700
Synonyms: familial benign hypercalcemia 1; familial benign hypercalcemia type 1; familial hypocalciuric hypercalcemia, type 1; familial hypocalciuric hypercalcemia, type I; FBH1; FHH1
Parent terms: is a familial hypocalciuric hypercalcemia
